Organism: Caenorhabditis elegans
Source: Gene Ontology annotations
Aspect: biological process
Evidence codes: IBA biological aspect of ancestor

Genes annotated directly (2):
- clu-1 (Clustered mitochondria protein homolog): involved in, IBA
- drp-1 (Dynamin-1-like protein drp-1): involved in, IBA

GO term: intracellular distribution of mitochondria
Any process that establishes the spatial arrangement of mitochondria within the cell.
Identifier: GO:0048312
Synonyms: mitochondria positioning within cell; mitochondrion positioning within cell
Parent terms: is a mitochondrion distribution
